microRNA set: defense response to fungus (GO:0050832)
Species: Rattus norvegicus
Database: miEAA, GO Annotations indirect mature

microRNAs (2):
rno-miR-384-5p, rno-miR-30c-1-3p
